Organism: Homo sapiens
Source: TargetScan Human 7.2
Method: predicted from conserved seed matches in 3' UTRs; 8mer sites are usually the strongest, then 7mer-m8 and 7mer-A1

Predicted targets whose best site is 7mer-a1 (42):
- ABI2 (abl interactor 2)
- AC140061.12
- AMOTL2 (angiomotin like 2)
- ANKRD28 (ankyrin repeat domain 28)
- ARIH1 (ariadne RBR E3 ubiquitin protein ligase 1)
- C2orf15 (chromosome 2 open reading frame 15)
- CAMLG (calcium modulating ligand)
- CAND1 (cullin associated and neddylation dissociated 1)
- CD180 (CD180 molecule)
- CEP57L1 (centrosomal protein 57 like 1)
- CERS6 (ceramide synthase 6)
- CRKL (CRK like proto-oncogene, adaptor protein)
- CYTH3 (cytohesin 3)
- EVI5 (ecotropic viral integration site 5)
- GALNT13 (polypeptide N-acetylgalactosaminyltransferase 13)
- HAPSTR1 (HUWE1 associated protein modifying stress responses)
- HIPK2 (homeodomain interacting protein kinase 2)
- IL6ST (interleukin 6 cytokine family signal transducer)
- KDM7A (lysine demethylase 7A)
- KLF10 (KLF transcription factor 10)
- MAPK1 (mitogen-activated protein kinase 1)
- NANOS1 (nanos C2HC-type zinc finger 1)
- NCS1 (neuronal calcium sensor 1)
- OAZ2 (ornithine decarboxylase antizyme 2)
- PISD (phosphatidylserine decarboxylase)
- PPP1R12B (protein phosphatase 1 regulatory subunit 12B)
- PPP2CA (protein phosphatase 2 catalytic subunit alpha)
- PRDM16 (PR/SET domain 16)
- PRMT7 (protein arginine methyltransferase 7)
- RAB21 (RAB21, member RAS oncogene family)
- RAB30 (RAB30, member RAS oncogene family)
- RAPGEF1 (Rap guanine nucleotide exchange factor 1)
- RIC1 (RIC1 partner of RAB6A GEF complex)
- SDC2 (syndecan 2)
- SLC14A1 (solute carrier family 14 member 1 (Kidd blood group))
- SMAD2 (SMAD family member 2)
- SOCS5 (suppressor of cytokine signaling 5)
- SPRYD7 (SPRY domain containing 7)
- SYVN1 (synoviolin 1)
- TCAIM (T cell activation inhibitor, mitochondrial)
- TPRG1 (tumor protein p63 regulated 1)
- UBA6 (ubiquitin like modifier activating enzyme 6)

Predicted targets whose best site is 7mer-m8 (149):
- ABHD5 (abhydrolase domain containing 5, lysophosphatidic acid acyltransferase)
- ADAMTS5 (ADAM metallopeptidase with thrombospondin type 1 motif 5)
- ADRA2A (adrenoceptor alpha 2A)
- AEBP2 (AE binding protein 2)
- AGFG1 (ArfGAP with FG repeats 1)
- AK3 (adenylate kinase 3)
- AP5M1 (adaptor related protein complex 5 subunit mu 1)
- ARHGEF17 (Rho guanine nucleotide exchange factor 17)
- ASPNAT (aspartate N-acetyltransferase)
- ATP5PB (ATP synthase peripheral stalk-membrane subunit b)
- B3GAT2 (beta-1,3-glucuronyltransferase 2)
- BCLAF3 (BCLAF1 and THRAP3 family member 3)
- BDNF (brain derived neurotrophic factor)
- BTF3L4 (basic transcription factor 3 like 4)
- BZW1 (basic leucine zipper and W2 domains 1)
- C11orf87 (chromosome 11 open reading frame 87)
- C1orf35 (chromosome 1 open reading frame 35)
- CACNA2D2 (calcium voltage-gated channel auxiliary subunit alpha2delta 2)
- CAMK2G (calcium/calmodulin dependent protein kinase II gamma)
- CANX (calnexin)
- CCNO (cyclin O)
- CD28 (CD28 molecule)
- CDH7 (cadherin 7)
- CELF2 (CUGBP Elav-like family member 2)
- CHN1 (chimerin 1)
- CLYBL (citramalyl-CoA lyase)
- CNPPD1 (cyclin Pas1/PHO80 domain containing 1)
- CNTN2 (contactin 2)
- COLEC10 (collectin subfamily member 10)
- COPS2 (COP9 signalosome subunit 2)
- CPEB1 (cytoplasmic polyadenylation element binding protein 1)
- CYBRD1 (cytochrome b reductase 1)
- DARS1 (aspartyl-tRNA synthetase 1)
- DCPS (decapping enzyme, scavenger)
- DCUN1D1 (defective in cullin neddylation 1 domain containing 1)
- DR1 (down-regulator of transcription 1)
- DYRK1A (dual specificity tyrosine phosphorylation regulated kinase 1A)
- DYRK2 (dual specificity tyrosine phosphorylation regulated kinase 2)
- E2F3 (E2F transcription factor 3)
- EEF1AKMT2 (EEF1A lysine methyltransferase 2)
- ELFN2 (extracellular leucine rich repeat and fibronectin type III domain containing 2)
- EMC8 (ER membrane protein complex subunit 8)
- ENSG00000145075
- EPB41L1 (erythrocyte membrane protein band 4.1 like 1)
- ETFBKMT (electron transfer flavoprotein subunit beta lysine methyltransferase)
- ETV5 (ETS variant transcription factor 5)
- FBXO11 (F-box protein 11)
- FERRY3 (FERRY endosomal RAB5 effector complex subunit 3)
- FGD4 (FYVE, RhoGEF and PH domain containing 4)
- FHL5 (four and a half LIM domains 5)
- FLRT2 (fibronectin leucine rich transmembrane protein 2)
- FOXB1 (forkhead box B1)
- FOXL1 (forkhead box L1)
- FOXP2 (forkhead box P2)
- FUBP1 (far upstream element binding protein 1)
- GABPA (GA binding protein transcription factor subunit alpha)
- GPAT4 (glycerol-3-phosphate acyltransferase 4)
- GPR22 (G protein-coupled receptor 22)
- GRIN3A (glutamate ionotropic receptor NMDA type subunit 3A)
- HDIP1 (HDAC and MIER1 interacting protein 1)
- HMBOX1 (homeobox containing 1)
- HOXA3 (homeobox A3)
- HOXC13 (homeobox C13)
- HP1BP3 (heterochromatin protein 1 binding protein 3)
- HPCAL4 (hippocalcin like 4)
- IGF2BP2 (insulin like growth factor 2 mRNA binding protein 2)
- IL20RA (interleukin 20 receptor subunit alpha)
- INHBA (inhibin subunit beta A)
- INTS15 (integrator complex subunit 15)
- IREB2 (iron responsive element binding protein 2)
- ITGA6 (integrin subunit alpha 6)
- KCNN3 (potassium calcium-activated channel subfamily N member 3)
- KIT (KIT proto-oncogene, receptor tyrosine kinase)
- KLF12 (KLF transcription factor 12)
- LDLRAD3 (low density lipoprotein receptor class A domain containing 3)
- LHX1 (LIM homeobox 1)
- LINC03122 (long independently transcribed non-coding RNA 3122)
- LONRF3 (LON peptidase N-terminal domain and ring finger 3)
- MATR3 (matrin 3)
- MEF2C (myocyte enhancer factor 2C)
- MGRN1 (mahogunin ring finger 1)
- MIPOL1 (mirror-image polydactyly 1)
- MSRB3 (methionine sulfoxide reductase B3)
- MTCL3 (MTCL family member 3)
- NAA15 (N-alpha-acetyltransferase 15, NatA auxiliary subunit)
- NAV3 (neuron navigator 3)
- NEUROD6 (neuronal differentiation 6)
- NNMT (nicotinamide N-methyltransferase)
- NPEPPS (aminopeptidase puromycin sensitive)
- P2RY1 (purinergic receptor P2Y1)
- PABPC1 (poly(A) binding protein cytoplasmic 1)
- PACS2 (phosphofurin acidic cluster sorting protein 2)
- PACSIN2 (protein kinase C and casein kinase substrate in neurons 2)
- PAQR9 (progestin and adipoQ receptor family member 9)
- PARVB (parvin beta)
- PAX3 (paired box 3)
- PCDH17 (protocadherin 17)
- PEX7 (peroxisomal biogenesis factor 7)
- PGK1 (phosphoglycerate kinase 1)
- PHF21A (PHD finger protein 21A)
- PKN2 (protein kinase N2)
- PPIP5K2 (diphosphoinositol pentakisphosphate kinase 2)
- PPP1R10 (protein phosphatase 1 regulatory subunit 10)
- PRP4K (pre-mRNA processing factor kinase PRP4K)
- PSMB5 (proteasome 20S subunit beta 5)
- PTPN4 (protein tyrosine phosphatase non-receptor type 4)
- RAB11A (RAB11A, member RAS oncogene family)
- RAB11FIP4 (RAB11 family interacting protein 4)
- RAD52 (RAD52 DNA repair protein)
- RCOR1 (REST corepressor 1)
- REXO1 (RNA exonuclease 1 homolog)
- RGMB (repulsive guidance molecule BMP co-receptor b)
- RGP1 (RGP1 partner of RAB6A GEF complex)
- RIMKLA (ribosomal modification protein rimK like family member A)
- ROBO2 (roundabout guidance receptor 2)
- RYK (receptor like tyrosine kinase)
- SERTAD2 (SERTA domain containing 2)
- SLC23A2 (solute carrier family 23 member 2)
- SLC30A1 (solute carrier family 30 member 1)
- SMARCA5 (SNF2 related chromatin remodeling ATPase 5)
- SMTNL2 (smoothelin like 2)
- SNAP25 (synaptosome associated protein 25)
- ST8SIA2 (ST8 alpha-N-acetyl-neuraminide alpha-2,8-sialyltransferase 2)
- STAT5A (signal transducer and activator of transcription 5A)
- STC1 (stanniocalcin 1)
- STIM2 (stromal interaction molecule 2)
- SUPT6H (SPT6 homolog, histone chaperone and transcription elongation factor)
- SYPL2 (synaptophysin like 2)
- TCF20 (transcription factor 20)
- TENT5C (terminal nucleotidyltransferase 5C)
- THBD (thrombomodulin)
- THRB (thyroid hormone receptor beta)
- TLL2 (tolloid like 2)
- TMBIM6 (transmembrane BAX inhibitor motif containing 6)
- TMCC1 (transmembrane and coiled-coil domain family 1)
- TMED8 (transmembrane p24 trafficking protein family member 8)
- TRABD2B (TraB domain containing 2B)
- TRIQK (triple QxxK/R motif containing)
- UBE3A (ubiquitin protein ligase E3A)
- VEGFA (vascular endothelial growth factor A)
- WNT4 (Wnt family member 4)
- XPOT (exportin for tRNA)
- XYLT1 (xylosyltransferase 1)
- ZBTB20 (zinc finger and BTB domain containing 20)
- ZIC4 (Zic family zinc finger 4)
- ZKSCAN1 (zinc finger with KRAB and SCAN domains 1)
- ZNF462 (zinc finger protein 462)
- ZNF592 (zinc finger protein 592)
- ZZZ3 (zinc finger ZZ-type containing 3)

Predicted targets whose best site is 8mer (150):
AC023632.1 AC117395.1 ACTR3 ADARB2 ADD3 ANAPC4 ANK2 ANKH ANKRD10 ANKRD27 ANKS1B ARF4 ARMC10 ATP2B1 ATXN1L ATXN7L3B BICD2 BMI1 BRMS1L CACNA2D1 CASD1 CCN6 CCNT2 CDKN1B CHD2
CNP CNTD1 COL23A1 COMMD3-BMI1 DACT1 DAG1 DCLK1 DHX40 DPY19L1 DSTN DUSP6 EIF4E3 ELAVL2 EPS8 ERBB4 ESRRG FAM162B FAM8A1 FBXW2 FLJ20373 FRK FRMPD4 GDF11 GMCL1 GOLGA3
GPLD1 GPR173 GRM3 HAT1 HMGB3 HYCC1 IGF1 IMMP2L INTS8 KBTBD7 KCNB1 KLF7 KPNA4 LAMC1 LIN7C LINC01460 MAB21L2 MAP1LC3B MB21D2 MBOAT2 MLEC MMGT1 MSANTD4 MTCL1 MTF2
MXD1 NAP1L5 NAPEPLD NCOA7 NKIRAS1 NREP NRG1 PAIP1 PDE4D PDZD8 PGM2L1 PHF6 PINX1 PLPP6 POU6F1 PPP3CB PTPRJ PURA RAD23B RANBP6 RBM28 RERE RGS7BP RNF111 RNF139
RNF157 RNF169 RORA RPA1 RPS6KA3 SAMD4A SAMD8 SCOC SCX SEC23A SEC61A2 SETD9 SF3B1 SKP1 SLC10A2 SLC7A11 SNX18 SOX5 SPATS2 SPTLC2 ST3GAL2 SULF1 SUMO3 TEAD1 TENM1
TENT4B TFAP2B TIMP2 TIMP3 TLK1 TMEM147 TMEM229B TMEM255A TMOD2 TNFSF13B TNIK TNPO1 TOP2B TRIM24 VAPB XKR6 XYLB YIPF4 ZBTB16 ZBTB7C ZC3H6 ZFP91 ZNF148 ZNF532 ZNF644

microRNA family: miR-452-5p/892-3p
